# GOBP_CENTRIOLE_ELONGATION

Organism: Homo sapiens
Source: MSigDB 2026.2.Hs, GO biological process

centriole elongation

Members (11):
WDR90, CPAP, POC1B, VPS4B, POC5, CHMP2A, CEP295, PPP1R35, CEP120, CCDC15, C2CD3

Exact source: GO:0061511
